microRNA set: Ccnj
Species: Mus musculus
Database: miEAA, NPInter mature

microRNAs (12):
- mmu-miR-302d-3p
- mmu-miR-105
- mmu-miR-295-3p
- mmu-miR-291a-3p
- mmu-miR-205-5p
- mmu-miR-22-3p
- mmu-miR-28a-3p
- mmu-miR-704
- mmu-miR-302b-3p
- mmu-miR-302a-3p
- mmu-miR-124-3p
- mmu-miR-294-3p
